potassium ion binding
Candida tropicalis MYA-3404, Gene Ontology annotations

Binding to a potassium ion (K+).

Identifier: GO:0030955
Synonyms: K ion binding
Parent terms: is a alkali metal ion binding
Aspect: molecular function
Evidence codes: IEA electronic annotation

Genes annotated directly (1):
- CDC19 (pyruvate kinase): enables, IEA
